Organism: Gallus gallus
Source: Gene Ontology annotations
Aspect: biological process
Evidence codes: IEA electronic annotation

Genes annotated directly (3):
- SLC23A1 (solute carrier family 23 member 1): involved in, IEA
- SLC2A9 (solute carrier family 2 member 9): involved in, IEA
- SLC29A3 (solute carrier family 29 member 3): involved in, IEA

GO term: urate transport
The directed movement of urate into, out of or within a cell, or between cells, by means of some agent such as a transporter or pore.
Identifier: GO:0015747
Synonyms: urate transmembrane transport; uric acid transport
Parent terms: is a nitrogen compound transport
